Organism: Homo sapiens
Source: Enrichr library ENCODE Histone Modifications 2015
Set type: genes marked by a histone modification in a cell type, from ChIP-seq
Resource: http://genome.ucsc.edu/ENCODE/downloads.html

Genes (2519):
GARS1, PRSS12, BTBD9, RNF19B, SAMD11, STAT6, IGF2BP2, LTBP3, CPNE4, ACAD11, MDGA2, ZNF529, MLEC, FMNL2, DPP3, NPHP1, TMEM14B, MIR3124, DDX60, JPH1, TMEM86A, ZNF286A, TIMM17B, NT5DC1, LOC100286793,
PCDHB12, DEGS1, PLPPR4, ANOS1, GALNT5, ZNF107, B3GALNT2, CIART, MTARC2, JUP, ZNF346, FGF20, PDZRN3, NUP153, DYNC2I2, BOK-AS1, PLEKHH1, UBALD1, LOC728613, ERICH6, SNAP91, SLF2, SQOR, EFCAB10, INKA2,
TSPYL5, UNK, SNORA78, SMAD1, CHSY1, KPNA3, EIF3I, NIBAN2, HACD1, CFAP300, ZNF133, ZDHHC21, MTCL3, CCDC39, ZNF233, THBD, SRSF4, WNT2, ZNF17, SNORA84, ZNF33B, BHLHE41, CDC42EP3, H2BC21, MAP3K14,
POMT2, SSTR2, NIPSNAP3A, MIR1470, SNORD25, LIX1L, LOC100505854, MIR4449, ZNG1B, NBR2, CLSTN3, ARPIN-AP3S2, MIR3939, CLCF1, IRF1, GSTK1, SELENOH, HEXA-AS1, EGFLAM, PHB2, MRI1, PRORSD1P, TLR2, PYCR1, ALG9,
TMEM138, FOXJ1, FRAT1, PDK4, LOC100288069, LOC100287216, STRN, EIF2B5, LOC400027, SNX25, SNORD12C, ARHGAP12, SRP54, PDXDC2P, ZNF337, LRIG3, ZNF165, ISG20, FAM111A, COPS8, FBXL5, MIR3936HG, ZNF345, SNORA48, VPS26B,
ZNF700, LMCD1, KCNAB3, H2BC6, PIGV, H3C13, NPHP3-ACAD11, RPL23AP7, NKTR, MOGS, MYO5C, TMOD1, SLC71A1, PPCS, FEZ2, PCNX4, SEC22C, GRIK2, BCL10, HAUS2, RNF38, MATCAP2, PIK3CD, SSH3, GNGT2,
BICD1, RHBDD3, H1-10, ATP8A2, OTUD3, SPPL2A, CFAP44, NME1-NME2, ZNF33A, SUMO1, WNT5A, TERF1, CACTIN-AS1, MIR330, ANKRD49, AACS, RTL4, MIR638, WDR17, MARK3, SF3A1, MBD6, ZSWIM2, AK1, HMG20A,
LOC220729, BAALC-AS2, PIGG, GLIDR, CDK13, PCDHB10, PNMA8A, RIMS2, FANCC, AP3D1, WNT11, ZNF460, POLR2J, ZNF419, TTC21A, LOC100294362, GPN1, ACTC1, RSL1D1, NPHP3-AS1, COL2A1, CHGB, RELN, IFT70A, SEMA6A,
CASP6, TRAPPC11, SLC4A11, ACVR2B, CNNM2, EAF1, LOC100131193, PRDM1, ARL4A, THEM4, RAB42, TUBA8, PTPRG, MIR191, AK4, ATP1B2, SPAG4, LHFPL1, DHFR, WWOX, KIF15, PSMD13, CCDC28A, DTWD2, ALG1,
GOLT1A, NRCAM, IQSEC3, CXXC5, SLC46A2, LOC100505933, MRPL48, TLN1, FAM86FP, RADX, TMEM221, WFS1, BRSK1, CAPRIN1, GADD45B, CBS, DPY19L1, GFOD3P, SVIL, PPP1R9B, CCNJ, COL14A1, LOC728819, RITA1, LOC387723,
MIR3191, CEP162, LOC100287616, SGPP1, SMC2, SLC25A4, KPTN, ZNF547, LIMS1, ZHX1-C8orf76, POLR2J3, PHAX, N4BP2L1, HECW2, NELFA, LOC400456, CCDC174, ZMYND10, SLC16A11, WASH2P, POLR2C, PRDM8, CAND2, ZNF234, SPSB4,
CLSTN1, C1RL-AS1, DNM1, MCFD2, PRRT1, BPTF, CHST6, SLC38A11, ZNG1E, RBP7, LOC100507032, RNPC3, GPRC5A, TOM1L2, PRPS2, PDPR, EOGT, XYLB, RNF217-AS1, DUS2, NUDT11, CDK20, SLC25A42, H1-10-AS1, FRS2,
DTD1, RTL8B, DHRS4, SCN1B, SUDS3, MOB2, DORIP1, RPA1, FANCE, CAPN1, FAM66B, EXT2, PCDHGA7, PGAM1, LOC340544, FBXO25, SNX17, NUDT4, MIR1915, CLDN1, DVL1, FUT2BP, TRPC4AP, CCDC121, SERP2,
ARHGAP20, LMNTD2, APIP, KIAA1614, SPG7, YY1AP1, OGFR, GORAB, LINC00954, EPC2, GADD45GIP1, PAICS, TUBGCP2, FAM86C1P, LOC100630923, FRY, ZNF282, LOC100505681, HELLS, SLC25A36, HEATR6, ZNF792, XKR6, SSR4, LOC387647,
GSTM1, ARPC4, NFIA, ETV3, C7orf25, CEP97, GPAA1, RASA1, FCSK, LOC100128164, DNAJC7, VSIG10, LGR5, TRMT5, ITSN2, GK, ALKBH1, PHRF1, GINS3, MIR3928, RNF169, SNORD50B, CFAP299, LIG4, IMPA2,
SUPT7L, SUGT1P3, NHSL1, PLXNA4, CATSPER2P1, NPRL2, ING1, LNP1, STX7, ELAPOR1, SNAPC2, GLUL, FAABTP, ADRA1B, SNX21, TMEM167B, LOC641467, HS3ST3A1, CMTR1, ZAR1, UQCC3, ST13, CMC1, IL17D, DCDC1,
PCDHB11, PLXNC1, ATP13A2, RPL7A, PSMC3IP, CLEC2B, ZBTB37, PCDHGA10, ADGRL2, MPV17, SLC6A15, OAF, NICOL1, CCNI2, GCDH, PSMA4, FIBCD1, MICAL3, THAP11, RHOD, CFAP77, RNF138P1, SH3RF3, ANKRD18B, NCAM1,
MIRLET7I, METTL23, CDCA7, ZNF613, FIGNL1, CDK11B, ERCC8, ZNHIT1, KIRREL1, SORD, LOC100130451, KATNBL1, TAB2, TRIP6, KMT5B, DNAJC24, MIR424, INO80, ANKRD29, GRIN3B, RABL2B, SNORD55, AKIRIN2-AS1, SUCLG1, GPR137,
SLC25A5, SWSAP1, ZC3H12C, FMO5, TMEM165, CREBRF, C12orf56, FZD8, LOC387895, FUS, TGOLN2, MIR1469, ZMYND11, PDHX, GEMIN8, ZBTB44, ESPL1, ZNF391, TCF25, LOC646851, GJC3, ZNRD2, CGGBP1, ARMCX1, LOC100507462,
P3H3, RPL32P3, GARIN5A, MIGA2, ITPRIPL1, PSMD2, ASPHD1, TMEM59L, ZCCHC12, UBE2B, ABCE1, NPRL3, LOC728554, IFT88, RNF103-CHMP3, SPIN1, CCDC97, PTGER3, LOC100507373, LOC100128398, BRWD1, URB1, UCP1, STXBP5, ZNF787,
CSTF2, SLC5A6, PXDN, VPS16, LRR1, ZNF781, BMP2, SMIM13, CRTAP, COQ6, CCDC61, LOC100128788, TDRP, C1QTNF1, MMUT, LOC100507217, NFRKB, SUGT1, C16orf86, ABHD17C, BYSL, TTK, TP53INP2, CNOT2, SLC9A8,
SYPL1, IFIT2, KDM5B, NBPF3, ABHD17A, LSM11, ARHGEF11, NDUFAF5, REEP6, CCT6A3P, ZNF853, ANKS1B, ERC2, MIR1204, MEX3A, MARK2, LOC389705, TSC22D3, HIPK3, SNORD68, MRPL11, BIK, MAP3K9, KDM4C, PELI3,
CBX3, TNKS, MEIG1, ADO, CCDC136, STK11, DENND1B, RERG, RFX8, ALDH1A3, EXO5, EP400P1, YLPM1, FBXO11, LOC729178, P2RX5-TAX1BP3, LOC100132352, CNPY3, ZNF846, NEK9, ALDH5A1, SLIRP-OT1, DNAJC10, LOC144481, ZNF507,
FAM91A1, ZNF629, NME1, MYORG, POLR2M, ZNF568, NKX2-6, RPF1, MIR4767, MTRF1L, NUDT17, IFI27L1, ZSCAN2, HENMT1, GTF2H2C_2, TGFA, EWSR1, PFN2, KLHL24, PTPN4, CTSO, ZNF25, SNCB, LOC100506451, KBTBD3,
ABHD13, CASTOR3P, GORASP1, CRYZ, ADAM15, POGLUT3, AHCYL2, RALY, ZNF778, TBCE, GPS1, TMEM230, CKLF-CMTM1, PDCD6, CHMP4C, UBXN8, NBPF1, GCOM1, FAM90A1, BOC, SMC3, TADA3, CAMK4, PDCD6IP, DMRTA2,
HERPUD1, SVEP1, TMEM201, KLHL36, CRTC3, RHEB, BRPF1, LMNB1, CIBAR1, EPHB4, ARID1B, SLIRP, MIR365A, KCNJ8, SHOX2, PDE8A, E2F6, LOC100288198, NKX6-1, HACD4, DHRS4L1, SLC12A9, GDAP1, FABP5P3, PPP1R3C,
INTS15, RGL1, MAPK12, ATXN10, CEP44, UBE2D3, ZSCAN12P1, MEAF6, SLC16A9, PLA2G15, RELA, RNPS1, MAP3K6, ABRACL, RBM27, SACK1B, DGKD, UQCRFS1, MTIF3, PRTFDC1, USP10, MIR503HG, TMTC2, INTS12, FBXO22,
H2AC14, CENPN, BCL11A, TPK1, THOC3, LOC100289561, ADCK1, CTNNA1, NUF2, KCTD20, ADGRL4, NEURL3, ZKSCAN8, THAP7, METTL6, CCDC28B, TBC1D4, CRLS1, LRCH3, SASH1, ABCA15P, HECTD4, MCM8, MDGA1, PPP3R1,
FAS-AS1, ZFP2, IDI1, BCR, CDH2, LOC100130275, TNFAIP3, SNRPC, DNAH8, ATG4B, WDR83OS, MGC2752, FUNDC2, EIF3L, SEMA3C, PRTG, LOC440434, ERBB2, LINC02872, SIRT1, RYBP, LAMTOR5, AP3B2, MIR933, DUSP23,
FIP1L1, MISO1, CHMP4A, MED27, MIR3184, ADIPOR1, BTAF1, TNRC6B, INO80D, LACC1, HCG11, INF2, HOXD1, LNPEP, WDFY3, LOC100507466, AQP5, CABCOCO1, CORO1B, LOC402160, EFHC2, RIOK3, ENOPH1, MXI1, TMEM164,
KAT2B, PRDM10-DT, LTBP2, MAP3K5, LRRK2, RAB40C, MMP28, TLCD2, BCL2, CEPT1, DIXDC1, DDX12P, MASTL, SH3BGRL2, ZNF134, GOLIM4, KATNAL1, LOC100506428, RPL23AP53, NRP2, FKBPL, NUDCD2, RAB2A, PUF60, CFAP144,
CTSA, NOPCHAP1, GNG10, ADGRG6, SKIDA1, DYNLT2B, CDC42EP5, PARD6B, DMXL1, RIBC2, PDE6D, CXXC1, ZNF155, TMEM35A, PGM2, C18orf54, SNORD1B, GPR75, H2BP1, SNTB2, KIAA1586, GPR107, PIGS, GRHPR, SPATA32,
GLMN, ZNF365, AQP11, PCDHB9, SCIN, COPA, CACNA1C, LRP8, PKD2L2, DNAJC4, CEP63, ZNF497, PGM5, HS3ST1, LOC100130015, SLC33A2, LCMT1, LRRC58, ZNF286B, PRNP, RRP7A, H4C6, ALKAL1, ARFGEF1, PGM1,
SNX22, SPON1, KDR, IL6, FAM174C, TSGA10, ZNF335, FAHD1, PKN3, MPG, RPL12, LOC100130557, ZNF587, H2AC20, RAMAC, ATP10D, COX7C, C1orf53, FEM1A, C2CD4A, PRUNE2, TTLL3, RNF111, RMC1, GHR,
PALM2AKAP2, ABTB1, ZXDA, ZXDB, MAD1L1, ZNF672, NFE2L3, HPS3, RAB13, MANSC1, TOE1, KCND2, UBC, LOC439990, FN3K, NHLRC2, PIP4K2B, LOC344595, ZNF57, ATP5F1C, EIF2S2, EIF5A, NR2F2, GDAP2, WDR13,
MIR1292, NOTCH2NLA, DMAC2, MCC, PRPF31, ADH5, SLC22A4, H4C9, UVRAG, MATCAP1, BBS5, CACFD1, SART1, ARHGAP17, NAXE, CTDP1, PAK1, MRPL43, KAT8, SNORD43, PALS2, EPB41L3, LOC100286938, MAP3K12, LOC100505678,
PLEKHM1P1, ALG14, LOC100616668, TMEM135, PLLP, LOC100134368, ALDOC, TIGD6, PRDM10, ZNF443, PHTF1, TMEM67, POLR3D, FRAT2, TMEM253, CCNA1, NMB, PRKCI, CXADR, CORO1A, B3GNT4, CGN, ALKBH5, JOSD1, RFXANK,
KCNAB2, DKK2, MC1R, SAT1, FZD6, FBXL13, COQ7, KLF9, LOC646903, RPLP2, MIR3661, EMSY, NEXN, LOC729234, VPS51, ZP3, P4HTM, ARHGAP31, NFKBIA, TIGD7, C8orf48, MED30, IL12RB1, SNRPD3, CCDC110,
CCDC24, SLC71A3P, PCDHGA4, ZNF646, GGH, JADE1, RPS15, MRPL13, MIR4784, PMS2P1, PPP6R3, ADM, CCDC62, COX8A, ICA1L, PTGER4, WDR55, ETV2, ZCCHC4, DRC5, SOX2, AP1S3, GJC2, MIA3, SRP9,
MEIS1, NYAP1, PCDHGB5, CYB561D1, SLC26A2, RANBP2, ZNF136, TMEM131, ENDOG, CMYA5, MRPL44, DBNL, AGA, PSMC5, ST6GAL1, RAB4A, AMMECR1L, ALOXE3, RBM25, ATRAID, RNU11, TTC13, NHLRC4, VPS45, JADE2,
LOC389791, CCDC138, RNF40, NAPRT, PBLD, SPATA2, IGF2BP3, CTBP2, ZNF93, ZMAT1, RIMS1, STX5, ECHDC1, SYNE2, AIF1L, PTDSS2, DNAH6, HSD17B4, SLC35G1, HMBS, NDUFV1, AKAP13, TWIST1, TAF6, ENDOV,
SMYD4, MIR4783, FBXO36, CEP57, CYB5R2, NHLRC1, HNRNPF, BET1, AGBL5, DAB2IP, SRGAP1, LOC100505687, DDX55, DHFR2, TICRR, LOC439994, TLR3, A1BG, SLC35E2B, GLYCTK, SEPTIN9, ZFAND1, ADAM11, CDC25A, SYS1-DBNDD2,
RDH14, TM6SF2, SAMD12, CEMIP, RPRM, TYW1B, RNF10, MRPS6, PANX2, MRPL28, MYNN, AHSA1, STPG2, GCC2, LY6S-AS1, PIGB, ZCWPW1, MMP17, SPIRE1, WASHC4, HABP4, LRRC42, TESMIN, CFAP221, LOC100506394,
MTBP, NT5M, CCDC170, FAM117A, TLK2, PRORP, TRADD, THOC6, MRPL57, JMY, ZNF641, AGTR1, VPS37A, LCLAT1, LOC100133315, CAMTA2, FLRT2, ARSD, SLC5A3, LARP4, FBXL19, PGPEP1, ETV7, UBE3C, SNAPC3,
SNORA21, MLLT6, PIGZ, ITPRIPL2, NBAS, IFT22, FAS, FDX1, VTI1B, NFATC2, SGK3, MORN2, CTBS, TAFAZZIN, SLC38A6, ZSWIM7, ANKEF1, FST, RHOT1, DUT, PICK1, ZNG1C, FRMPD4, AREL1, NIPAL2,
GNB4, IGFBP6, ZNF304, MRPS34, NEO1, ZNF382, TMEM63A, ZFP82, LINC-PINT, SS18L1, GTF2A1, ATOH1, GATAD1, RPP38-DT, SMOX, PROSER2, CIP2A, PPIA, LOC731275, HSPA7, PTP4A1, JAK2, TAGLN, NCAPH2, MAP3K1,
PASK, SMCHD1, ZSCAN22, ISL2, CCNT1, TOR4A, PLS1, CCDC102B, DAB1, NR2F1, PMAIP1, HUNK, PATJ, ZMYM4, ZKSCAN7, COA6, MIR3197, UHRF2, DIS3L, ADI1, RALA, SLC4A2, SHISA3, QNG1, AHCYL1,
PIK3CG, ARL6, TOMM40, TIMM50, RARRES1, H2BC12, ZNF639, H2BC7, OXSR1, KPNA2, LAPTM4B, DGKH, SLFN12L, PELO, CSAD, PATZ1, TRPC4, POC1B, AMPH, GPRASP3, PCSK4, KIAA1143, ARIH2OS, BACE1, MPHOSPH8,
FAM117B, PPIL6, TBXAS1, GPAT3, HNRNPUL2-BSCL2, HIP1R, TMTC1, FRMPD1, CDK8, CREB3, BCKDHB, FBXL15, IRAK2, AIMP2, HERPUD2, PLPPR2, GCHFR, PANK4, LETM2, SNORA3A, ATP5MC2, NONO, AARD, LRRC37A3, DOCK8,
DGCR6L, KRIT1, MLXIP, PTGFR, LRRC73, MIR3960, TMEM130, ZNF829, KCNK6, OLFML2A, DUSP2, CYB5D2, LOC643339, HMGA2, PDCD7, PSG4, CACNB4, LIG3, BBX, GOLGA4, PCDHGB4, IGBP1, GTF3C1, INPP5K, TP53,
EFNB2, ADSL, CERS2, LGALS3, LGALSL, TCF7L2, NT5C3A, VDAC1, ZNF586, TTC9, HLCS, BTN3A1, MIR3613, AUTS2, CIMIP5, HTRA2, LOC100506757, RNF20, HAR1B, TET1, PCDHB14, CIDEA, PGBD2, RPAP2, NTPCR,
SNORA50C, FCF1, KNL1, HDHD5-AS1, SFSWAP, PNPO, CNIH1, SRSF8, VANGL1, RO60, PEAK3, FAM184B, ZNF354B, ZNF782, MPC2, PRR7, ZNF354C, RCC1L, ST20-AS1, SP110, GGA1, EVC, LOC100133091, ETV6, ZMAT3,
KDM4D, ELL3, MIR4526, SFT2D2, TLE2, ENDOD1, SEC23B, RHPN1, HPDL, FAM86B1, TMEM17, TCEA1, FAM222A, LOC284385, E2F2, PARP14, CDK2AP2, FAM89B, TTC32, SMAP1, CYFIP2, DGCR8, WNK4, OCRL, ERICH3,
XRN2, TBXA2R, ATG16L2, ASAH2B, GBE1, RCAN1, FOXRED2, MEX3B, ANKRD35, SLC25A15, ERGIC1, SLFN11, MTERF4, AJUBA, SNORD54, ENOSF1, STK17A, ZNF322, RPS3A, NSUN3, PLCB1, ACOT7, ZNF697, RRAGD, NIPSNAP3B,
DHRS7B, PIP5K1A, VASP, DGCR6, UBL5, PLOD3, DCAF15, MIXL1, SLC25A14, RAB18, OAZ1, ZHX2, YIPF6, MRPL54, VSNL1, CARD8-AS1, CR1L, RPLP1, AASDH, AKT2, ELP1, HSPBAP1, EPHX2, COQ10A, JHY,
THAP1, PBX4, ACBD3, ERCC1, FMNL1, DYNLRB1, UBE2V2, LUZP2, CDYL2, SMG8, CPS1, TRIM28, PITX3, PRELID1, SNX7, INGX, MIR484, ZNF84, LOC100289178, SMG7-AS1, CCDC126, EHHADH, KLF16, SH3BP1, GYG2,
SLC6A6, BMERB1, TRPC3, H2BC15, ZNF175, DBF4, ACAD9, TRIM8, CHST10, ADM2, IFIT5, AGAP2-AS1, RAET1K, METTL24, TNRC18, VMA22, APP, RCBTB2, LIPG, CDCA5, MOCOS, FAM168B, ZNF211, LOC100134713, SLAIN1,
MUL1, MAST2, PTPN23, TTC29, COMMD10, RPS10, ZSCAN25, RNF43, TAF5, FUZ, PPARGC1B, RAD23B, NIN, FAM3C, FSIP1, DAP3, SLC25A33, LDB1, YJU2, PPIC, KIAA0040, FABP5, ZNF850, CFAP69, TEFM,
INAFM1, LAMC1, F11R, U2AF2, SNORD18A, MIR125B1, CRYM, ALKBH7, IDNK, MIR3189, LOC643650, XYLT2, MIR17HG, MAPK6, KLHL23, ECM2, DHX9, ZNF721, ZNF717, EGR4, KDM4B, LOC284648, SEH1L, SNORD60, SMYD2,
LOC91149, B3GAT2, ARL6IP4, VPS4A, APBB1, NUP160, SPRED1, RNU6ATAC, CFAP92, GRWD1, RAB33A, SPMIP4, OGFOD3, ZNF503-AS2, ABHD6, NHEJ1, LTBP1, SOWAHA, TRAF1, RPS8, AOX1, CCDC102A, SLC9A5, RCOR2, UBIAD1,
ADCY9, SLC6A4, SNAI2, LOC100859930, ZFP37, HSD17B7, TMEM35B, COG1, CCNL1, MATN3, SLX4IP, H3C2, MYB, SEPTIN7, SERPINB9, PHIP, HTT, ORC6, PPP1R14A, GABPB2, NME6, BPHL, SMAD2, GPR75-ASB3, ZNF141,
TRIM14, STAG3L4, CNOT9, PTGES2, ZNF559, HMSD, COPG2, ATP1A1, PDIA3, SNTB1, ZNF446, DGKI, CAPS2, SLC52A2, SYT1, GPN3, MOB4, PRKCG, NECTIN3, MFSD2B, TYW1, KLF3-AS1, PM20D2, MIR9-2, COMMD5,
FER1L5, LANCL2, RPN2, MIR564, TRAF6, TAPBPL, NUDT19, STK32A, LOC389247, KANK3, MRPS35, PGM5P2, TM2D1, GLRA3, ZIK1, RPL14, PCDHGB7, LINC00240, GKAP1, NAGK, LOC400891, ENO4, CREG1, UBN2, TAF4,
TNK2, OSBPL5, COL6A4P1, DNALI1, MEIOC, ETNK2, PLA2R1, ZNF620, C9orf163, ZEB1, MCIDAS, PEX39, LOC643770, PROX1, H2BC18, XPNPEP1, RASA2, FAHD2B, GDPD5, ACO2, MIR4523, RBP1, REXO4, DIPK2A, NDUFS7,
HLA-H, GJA1, SHPRH, TOB2P1, SLC27A2, CLIP4, IL15, PYCR3, LOC150776, BEND6, PRKCE, IFIT3, MAP4, CDCA8, CCSAP, IARS2, GOLGA8B, CA13, RCHY1, LENG8, H2BC13, IRAK3, EREG, INTS8, PEF1,
LRP10, SGCB, LRFN2, SHISA5, MLPH, NFKBIZ, ZNF428, SUSD1, NR3C2, ZNF876P, CCDC142, ANXA11, LOC100130987, DERL3, FAAP24, ISM1, SPR, ZNF430, SNORD50A, PPIH, COXFA4L3, IER2, COX17, FAM86EP, GNG12,
TMED8, MIR4787, NIPAL1, UBQLN1, SCYL3, CGNL1, FCHO1, NASP, VAMP4, WDR70, CT62, RPL23AP82, MEPCE, CARMIL3, RPS6KC1, UBE3B, NAGLU, NGRN, CCDC169, PAN3, NCR3LG1, MRPS26, TMEM123, MRPS28, SUPT6H,
LRRC32, SNHG8, AP5B1, LRRC57, SLC7A7, TPP2, CA5BP1, ABCB8, JMJD8, ILKAP, REXO1, LOC100289495, TMEM198B, MANEAL, MTARC1, ANKRD63, NOL4L, VIM, FAM218A, RPS6KB2, MRPL45, SPRTN, CPE, ZMYM1, OGA,
SYCP2L, NUFIP1, KDM8, NT5C1A, FAM86DP, LOC645513, EML2, LOC100506686, WBP4, EBLN3P, SNORD74, NAA38, JAZF1-AS1, OTUD1, NFKB2, CDV3, PCDHGA1, AGAP11, SNPH, BOD1L1, SLC41A1, BCKDHA, LOC100506649, SEPTIN7P9, LOC642846,
CXCL1, C2CD2L, ADAMTS14, TNFRSF14, TOR1AIP1, RAB27A, ASXL1, ZSWIM3, STXBP6, ITPA, NARS1, ARL4C, ELFN2, TCAIM, SREK1, TOR1B, EXPH5, RGS17, MIR3655, EIF4EBP1, SPTSSB, THRB, NAGPA, SPIN2B, LOC100271836,
NEK10, LOC100132987, TTC19, TWNK, SSPN, UBP1, NEU3, PITPNC1, SLC35A3, ZNF718, CYP46A1, GFRA1, HSCB, HPRT1, FGF14-IT1, EXOC3-AS1, ARV1, PTPN21, ADRA1D, AP5S1, ADGB, MGRN1, LOC257396, RTN1, SEC61A2,
LOC648809, CDC42, UGT8, IL1B, SNORA14B, POU3F2, ZFAND3, NPY4R, ZNF784, LOC654433, TIFA, CCNK, ADORA2B, DR1, LHX9, STAG1, LOC100133957, MIR423, LOC100506012, LRSAM1, SCRN3, PNRC2, CENPBD1P, PBX1, FDXACB1,
SPCS3, LOC148709, BIN1, FZD7, CDK7, POLR2L, SMDT1, LRP4, POMK, UBE2D4, MED20, SEMA4B, FUCA1, LOC286002, EMG1, NPL, GPR135, POM121, PLEKHA2, MAPKAPK5-AS1, RPS10-NUDT3, EIF3F, EEF1DP3, CIRSR, CHCHD6,
ZNF12, KLHDC3, RPL8, ZNF773, USP5, BBS4, DGAT2, FLJ35024, PCED1A, LOC100306951, YWHAH-AS1, SPATS2, STK16, ARMC6, WDR76, GPR150, ZNF180, ARPIN, RXFP3, RPS27A, MYZAP, APOBEC3D, LINC01138, ARMC10, PAIP1,
POU2AF3, LOC100507055, VLDLR, SLC12A2, TMEM91, FMO4, TTC4, IMMT, PCDHGB1, ZNF75A, DCPS, ERMAP, GALNT16, NGFR, HMX3, DAGLA, MSANTD2, FRMD3, BAIAP2L1, BEND3, LRP11, SNORD61, GBGT1, GNAQ, SECISBP2,
GCSH, ZNF273, H2BC26, SUZ12, ULK1, BMP3, LURAP1, PTS, SNHG32, ZNF2, SELENOW, LOC100131347, ARRDC2, CALR, TMEM11, MIR4638, TYW5, RABL2A, GPX7, ACSF3, DISP2, KIF14, APOL2, CCDC184, YBX3,
PLAU, RNF207, COX15, EZR, NATD1, G2E3, FBXO28, BMS1, NDUFB9, EPM2A, COX5B, TMEM132E-DT, IAH1, BUD31, APOLD1, MND1, CHCHD1, CPEB2, UQCRH, ADAMTS2, PAK6-AS1, MYPN, MAST4, NICN1, GSDMD,
LRBA, CHMP2B, TRIM41, THBS1, TOPORS, PLCD4, CASC15, MICAL1, LOC728084, CD47, FAM32A, CLTC, PYGL, PHAF1, GALNT7, MRPS2, TWF1, FAM219B, LPAR3, ZNF726, SDCBP, WASHC2EP, CARINH, ST6GALNAC3, CERCAM,
MZT2A, FAM168A, CHRM2, CUL3, MTMR7, KLHDC1, APLP2, THAP6, MARCHF4, TMEM69, CTDNEP1, IFIH1, GSTA4, ITGA2, GNAS, RBM20, SEC24B, ZNF510, DISP3, APEX2, CDS1, SNORD16, CEP250, KCNF1, PNPLA7,
GRM8, KIRREL2, RSAD2, SLC2A6, CLOCK, IL6R, SDF2, TMEM234, FBXO43, HNRNPUL2, TRIM47, ABCB10, MZT2B, LOC155060, TMEM18, SLC44A2, COL23A1, ZCCHC7, ZNF45, FRG1BP, LOC647323, DTX3L, ZNF487, NEK6, PTMA,
SPC24, DEXI, MUTYH, CCZ1B, EFNB3, SLC71A2, SLC22A5, BRD10, WHAMMP3, CHMP6, TFAP2E, ZNF765, NFE2L2, FAM114A2, SETD2, SLC38A1, CX3CL1, MB21D2, TTPA, ZNF658, KAT6B, PGS1, NDE1, KIF1C, CCZ1,
JDP2, TAF1D, CC2D2B, PDIK1L, HIPK1, MAPK7, CNOT7, POP7, EPOP, PDK3, OPA3, ZFP69, TBC1D1, DKK1, SLC16A5, HSD11B1L, TP53INP1, MIR4634, ZSCAN31, RPS6KA4, H4C1, UBLCP1, CENPT, HSD17B7P2, NOD1,
RUFY1, HAUS4, NIPA1, GLIPR1L1, RHOBTB3, P2RX5, BATF3, CDKL1, AKR1B1, ATRN, DEPDC7, UXT, LOC100190938, KHDRBS1, LIMCH1, MIR193A, TBCD, STK32B, THAP4, RAB9A, NRARP, RMND5A, ZNF324B, ZFHX4, ARL8A,
DPY19L2P2, GPX1, ZC3H11A, LOC100506083, PTPN9, SPEF1, STON1-GTF2A1L, HEXIM2, GDF6, PHKA2, TMEM42, NUCB1, SH2B1, KLHDC10, RPS6KB1, GATA3, LIPA, CFAP206, NT5E, DUS4L, PLEKHG2, RRP7BP, EBPL, ZNF518B, CDK12,
DNAJC13, UBA2, CEBPG, FYTTD1, BCAT2, HNRNPAB, DEF8, QRSL1, SCCPDH, ZNF264, CLUHP3, PKMYT1, TEKT3, HDAC9, ANXA4, LOC338799, CENPQ, PLOD2, STX3, ZRSR2, ABT1, CAP2, SPTLC1, FKBP1B, PDCL3,
RFNG, RBMS2, UPP1, GBP1P1, HDHD2, LCOR, STK3, PRMT2IP, HECTD2, ATF7, CBY1, PCDH17, GAN, LOC100287944, PNMA2, GSTZ1, NRG1, DCTN6, PUSL1, ARHGAP11A, ZNF688, SLC37A2, PARD3B, SPHK1, PKIG,
WDR33, LOC100506033, UBAC2, PLCL1, CTNNB1, LOC255130, IFNLR1, BAG2, LIMD1, WWC2, NUGGC, MAPK3, BCO1, CDK6, FAF1, RASL10B, RBKS, KIAA0319, MIR212, LOC286059, PAK1IP1, ARL6IP6, SSH2, ALDH16A1, PLAC9,
MIR4707, AMIGO2, CKLF, ZNF837, MCCC2, SMARCA1, ARHGAP29, ANKDD1A, TMEM102, ALPL, SMS, CDK11A, OTX1, RNF185, ASTN1, TTLL7, FAHD2A, ZNF319, PLSCR3, ARMCX2, ATG4C, SLC39A8, LOC285074, PIGT, PLEKHB2,
FOXQ1, TBL1XR1, CDC14B, ACTL10, FBXL8, ST8SIA5, VCAM1, H2AC25, ARHGAP42, ENKUR, CCDC59, LOC100287482, ANKRD42, NOP53, DDX60L, GPM6A, SP3, PSME3, LOC595101, PCYOX1, CHORDC1, TRAP1, UNC13B, SYT17, ZNF652,
ARID5B, NPY1R, EED, ZFHX3, ST3GAL3, CRACR2A, CNN2, HIGD2B, AP3S2, CLDN11, LOC728024, ABLIM1, PRRX1, ILDR2, METTL2A, EMC6, PLSCR4, CIBAR1-DT, USP16, SETD1B, GCH1, SYDE2, ADRB2, LOC153684, SNORA24,
LOC100289509, GOLM2, DYRK2, EEF1AKMT3, FZD2, NLRP3, DHTKD1, ARNT2, THAP3, SIX4, SLC25A21, MIR152, RPL15, TTLL11, NEK8, MAPKAPK2, ZNF334, B9D2, WDR18, SAMD1, ZNRF2P1, HCFC2, ZNF815P, WASHC2A, OBSL1,
CEP95, PGM5-AS1, B3GALT4, CIDECP1, NAV1, CXCL2, CCDC117, ZNF555, GSTCD, C4orf36, PEX12, SHISA4, EIF1AX, KLHDC4, LRRC8D, TEKT4P2, VCL, ABCG2, MAGEE1, SUMO2, AGBL3, MFAP3, NOG, MIR320A, PPP4R1,
KCNJ11, RIMS3, CHPF2, HERC1, H3C1, SUZ12P1, LOC100506368, MESP2, UNC45A, NUDT15, ZCCHC3, AURKA, ART5, SPEN-AS1, DRC1, FAU, WDR3, MROH8, HNRNPA1L2, RALGAPA1, LOC344967, DDX10, PFN4, NOCT, TLCD5,
STK25, TAF9, NPHP3, TRIM2, LOC100130950, ECE1, FMN1, PCDHB6, IRX3, ENTPD4, NPAS1, TPGS1, FLT3, BAK1, GRSF1, TVP23B, TP53BP1, DPH6, ZNF689, KIF1B, SCAND3, RPL27A, PLEK2, IRF2BP2, MKRN3,
MIR3656, HEXD, CSDC2, FHAD1, ZCCHC14, RIOX2, ZNF702P, ATXN7, NOVA1, CMTR2, MED11, TRAF3IP2-AS1, CYTL1, MEF2A, DHX58, RAB12, MIR3678, ARHGEF17, RUNDC3B, SLC66A1LP, FBXO8, MPZL3, ENTREP3, LOC442421, POC1B-GALNT4,
SP5, ORAI3, KCNH6, ZNF417, FAXC, GTF2H2C, GADL1, HAGH, CD2AP, VASN, CRAMP1, SHMT1, NRG2, GALNT6, CACNB3, PLEKHA3, CUL1, H2BC10, LHFPL3, SLC2A1, RSPH3, DRAM1, MRPL33, MIR4754, KCTD10,
ZFP69B, MRPS12, CFAP263, PYGO1, PHLPP1, LINC00475, MIR4645, CAD, H2AC7, TMED9, MRPL45P2, GLMP, EXOSC8, ARHGAP45, PEX14, HBEGF, ANKIB1, SUGP2, MACF1, ACVR2A, CCDC169-SOHLH2, ENPEP, FAM185A, POU4F1, KPNB1,
TLE1, RBM8A, FES, CRTC1, SLC9A7P1, PPP2R3C, UAP1L1, CALM3, UPF3A, BAMBI, MICOS13, TRPM4, MGC12916, LOC641518, ZNF140, ENOX1, EFCAB12, LOC100506068, TMEM62, TFDP1, VAMP3, HCFC1, SPRED3, LOC100131434, AGPAT1,
ZDBF2, ZGPAT, ANKRD11, ATF4, SCD, LPCAT3, TCEAL4, ENKD1, FKBP7, ZC3H18, MIR4469, ZNF660, PCDHGB3, LOC728739, NPC1, SNX11, HSPA4L, BMPR1A, FNTA, SETD4, CCDC85A, ACBD6, KIF17, TAF3, IRS2,
LOC100131496, EIF2AK4, TMEM184C, STK11IP, NDUFV2, ACTL6A, PADI2, ZNHIT3, SMIM43, TAF1, MIR137, PRELID2, PARP4, ABITRAM, H3C4, SPAG5, BIRC3, YEATS2, SRRT, UBE2E1, FSD1L, CFAP20DC, TBC1D14, PRMT9, PDE7A,
USB1, RAB27B, EXTL2, EXO1, AMOT, RAET1G, MAP1S, GPX8, SATB2, HEXIM1, EGFEM1P, LINC00115, GALT, GULP1, SMAD5, CMTM7, JADE3, SRPX, WBP1

Gene list: H3K4me3 WI38 hg19
